Organism: Mus musculus
Source: Rat Genome Database disease ontology annotations
Evidence codes: IAGP association of genotype and phenotype; ISO sequence orthology

Genes annotated directly (5):
- Chpt1 (choline phosphotransferase 1): ISO from ClinVar PMID:16200072
- Gnptab (N-acetylglucosamine-1-phosphate transferase, alpha and beta subunits): ISO from ClinVar PMID:15633164; ISO from ClinVar PMID:16199547
- Gnptg (N-acetylglucosamine-1-phosphotransferase, gamma subunit): ISO PMID:10712439
- Mcoln1 (mucolipin 1): ISO PMID:10973263
- Neu1 (neuraminidase 1): IAGP from MouseDO; ISO from ClinVar PMID:10767332

Further genes annotated to more specific terms (4):
Abcc8, Cdc42, Myo5b, Stx3

Disease: glycoproteinosis
A mucolipidosis that is characterized by a deficiency of the enzyme alpha-N -acetyl neuraminidase (sialidase).
Identifier: DOID:3343
Synonyms: cherry red spot myoclonus syndrome; ganglioside sialidase deficiency disease; mucolipidosis type III; pseudo-Hurler disease; pseudo-Hurler diseases; Pseudo Hurler Polydystrophy
Parent terms: is a mucolipidosis; is a carbohydrate metabolic disorder; is a Metabolic Bone Diseases; is a Lysosomal Storage Diseases, Nervous System
Child terms with annotated genes: microvillus inclusion disease (3); mucolipidosis II alpha/beta (2); mucolipidosis III alpha/beta (1); mucolipidosis III gamma (1); Neuraminidase Deficiency (2)
